Organism: Homo sapiens
Source: Harmonizome dataset CCLE Cell Line Gene Expression Profiles
Set type: cell line
Association: gene-cell line associations by differential expression of gene across cell lines
Measurement: gene expression by microarray

High expression (119):
SPMAP1, DNAJB8-AS1, HSD3B1, GALNT2, SLC22A5, COL4A4, KRT81, KRTAP19-3, ANKFN1, ADAMTS15, L1CAM, IFNK, RNF213, SKIL, SLC1A6, PADI3, SPINK6, MYSM1, GJA5, FHOD3, KIAA0825, DTNB, FLJ31356, SLC4A5, GRAMD2B,
PDXK, NDST1, VPS53, SH2D4A, DOCK5, TGM1, MCF2, PVR, B4GALT1, ADAMTSL4, LOC100506558, CORO6, CCDC85C, CREG2, RHOD, LIMA1, HTRA4, SIK1, MOB3B, ITGB6, MIDEAS, SOWAHC, CDC20B, DDX4, RRS1,
KCTD2, FLNB, GKN1, FSTL3, ADAM3A, USP1, GCN1, CYP11A1, LINC00313, DYNC1H1, HRCT1, LOC253044, DKFZP434J0226, MYO1E, HMGB3P1, C4BPB, FAM163A, GSTM4, RGS2, AVPI1, GRIN2D, KLHDC7B, JUN, LOC100131691, GADD45A,
SEPTIN8, TLCD3A, SLC25A31, RACGAP1P1, OSBP2, PRPS1L1, PFN4, ODAPH, ATXN3L, SEMA3B, FER, DDX3X, NAV1, NPLOC4, PADI1, POLN, SLC22A2, PKD2L2, LIFR-AS1, SACK1A, SLC39A10, DEPDC7, PXN, PGM1, RFPL2,
LINC00293, ZNF417, SSTR1, MEAK7, HAPLN1, SYT16, C5orf47, TEAD1, PGK2, ARK2C, IGHV3-73, KRT7, CRCT1, GNG12, KIF13A, UPK2, KIRREL3, TUFT1, DIO2

Low expression (363):
IL10RB, ZNF333, SLC6A5, KATNAL2, CST9L, LOC100507480, CAMKV, CPAMD8, MAT1A, EDDM3B, FCRL3, VSIG4, LOC730098, LOC100505841, CAPN9, LEFTY1, LOC100506929, SLC6A18, TSHB, CYMP, CASQ2, RGMA, PRSS37, GATA5, PZP,
SNHG29, GSC, SLC8A2, LOC100506974, ASCL3, MYLK4, ZFP57, PRLHR, DYRK1B, HS1BP3, AFAP1-AS1, TRIL, ATP1A3, GLYATL1, H1-8, KRT37, LOC100507530, RAB11B, LOC100506606, VWA3A, GNG3, VGF, APOBEC1, CHP2, SNORD8,
KRT78, RNASE2CP, PNMA3, BAALC-AS2, CYP27A1, COL18A1-AS1, RIBC1, B3GALT5, MYO1G, HOXD1, CCDC38, KCNH7, NR2E1, DACT2, AQP7, CLDN16, KLK15, KLK14, MAGEE2, PLIN5, UCN3, CXXC1P1, JAM2, P2RY4, SRRM4,
ADCY5, MADCAM1, CALML3, SYN1, MARCHF6, POU2AF2, DUSP13B, C9orf163, CAMKK1, ABCB6, RRH, CD226, LOC100507642, P2RY8, RXFP3, LOC100130458, PCDHA3, AKAP3, NEU3, DNAAF6, ST3GAL3, TP73, VWA7, LAMB4, TM4SF5,
LOC339807, IL25, TG, OPRM1, ZRANB3, ADIG, LOC389332, BCHE, ARHGAP36, FBXO36, FGF21, CD84, PLCXD2, SLITRK2, DYNLRB1, TNFSF8, TEX26, CLDN15, CCL11, PRKAG3, SLC51A, ENTREP2, SPP2, RBM18, DRC7,
OR10H1, ABHD16B, FDXACB1, FXYD1, COLEC12, SERPINB12, PRR35, NCF4, ZBTB16, DGKB, CATSPERG, TMEM108, LOC400794, PF4V1, NAALADL1, CROCCP3, IL34, CALCR, CCDC28A, C6orf163, CALML5, TREML4, SUMO1, S100B, ENKUR,
BPIFB2, CRISP1, ACSBG1, CHL1-AS2, MYO18B, PRDM6, CCDC87, ADM2, IL19, KRT79, DSC3, PDZD7, GNAT2, ETFRF1, NDUFA5, ASPRV1, COL11A2, LOC729173, CCL22, RTBDN, KLF15, CDRT15L2, PYGM, SLC12A5, GALR3,
MATN4, PPP1R14D, IL2RB, ACSM3, AGTPBP1, CD6, NOTCH4, LINC03122, FGD2, RPAIN, DOC2A, SRCIN1, MRPL48, SLC7A14, APOBEC3F, HABP2, TBX22, RFX3, CACNA1I, CCNP, LUZP4, OR1C1, ADGRF3, CD8A, CBX7,
POU6F2, CCDC33, BCL2L13, DYNLRB2, EFCC1, LY6G6E, NAT16, MSH4, LOC100506368, SMIM19, FABP2, MFSD6L, MORC2, CD48, USH1C, LMO3, OSGEPL1, C16orf46, ADGRG5, PATL2, ZP4, UFSP2, PMS1, CLCN1, TMOD1,
MYH11, TMA16, C22orf23, KRT85, AXIN2, CSHL1, WNT2, LOC401442, LKAAEAR1, GJA10, TTC16, KCNMB1, ZNF169, G6PC2, ZC3H6, MUC2, MYCNOS, SYF2, SMIM29, AMN1, LOC100506403, CEP44, APBA1, TRAPPC12, LOC100505918,
PGLYRP3, ANKMY1, NXPH3, TMEM128, CCDC13, CAMTA1, NECAB2, SPDEF, NXPH2, ZNF862, CDC42BPG, CRYBB2, ATP6V1G1, ROM1, NFE2L2, PAMR1, NALF1, LOC100652824, CDK5RAP2, POMT1, KYAT1, MASP2, PER1, COX7A2, UPK3A,
FLJ32955, CD300LG, LGALS4, CDKL3, ATG4B, CCL21, HS3ST2, TMEM72-AS1, ADCY2, BTNL8, LINC00163, GRM6, AKAP6, CCNYL2, NFATC1, BAALC, LDHAL6A, BHMT2, POLR2J, KRTAP4-6, PRLH, MUC5B, MEIG1, STAB2, VWCE,
NDUFA7, CISD2, SFRP2, FASLG, ICAM4, OR6B1, ZSCAN30, WSCD1, CFAP97, NIPSNAP3A, PCGF3, ACTA1, SULT4A1, PHETA2, NEUROD2, WFDC12, ZAN, CRYAA, MROH2A, MAGIX, FNDC5, TRPT1, PRDM11, TRPM6, WDR83,
PUM2, HIGD1B, SPIC, FAM90A1, AADAC, ADPRHL1, ZNF79, SIGLEC10, HPCA, KRTAP1-5, KCNT2, GLI1, FGF19, SLC17A4, CIDEB, IGHMBP2, ASB3, AQP1, NDUFC2, SMCP, IL23R, HSD17B14, CXCL9, MYH7B, KCNJ5,
PPP1R35, PATE1, HDAC5, CLIP3, SLC18A2, RHEBL1, TFF3, PLEKHM3, XIRP2, CLC, ADAM21, IL3, SLC6A12

Gene set: SNU840
cell line derived from ovary (Cancer Cell Line Encyclopedia)
